Organism: Saccharomyces cerevisiae S288C
Source: Saccharomyces Genome Database phenotype annotations

Genes whose perturbation gives this phenotype (1):
- HIS5 (histidinol-phosphate transaminase): unspecified, classical genetics, due to a defect in IAP transaminase, a step in histidine biosynthesis PMID:14190241

Phenotype: chemical compound accumulation: increased (3-(imidazol-4-yl)-2-oxopropyl dihydrogen phosphate)
Parent terms: is a chemical compound accumulation: increased
